oxidoreductase activity, acting on the CH-NH2 group of donors
Candida dubliniensis CD36, Gene Ontology annotations

Catalysis of an oxidation-reduction (redox) reaction in which a CH-NH2 group acts as a hydrogen or electron donor and reduces a hydrogen or electron acceptor.

Identifier: GO:0016638
Parent terms: is a oxidoreductase activity
Child terms with annotated genes: glutamate synthase activity (1); oxidoreductase activity, acting on the CH-NH2 group of donors, NAD or NADP as acceptor (2); oxidoreductase activity, acting on the CH-NH2 group of donors, oxygen as acceptor (5)
Aspect: molecular function
Evidence codes: IEA electronic annotation

Genes annotated directly (1):
- PDX3 (pyridoxamine-phosphate oxidase): enables, IEA

Further genes annotated to more specific terms (7):
- AMO1 (Amo1p)
- AMO2 (Amo2p)
- DAO1 (Dao1p)
- DAO2 (Dao2p)
- GDH3 (glutamate dehydrogenase (NADP(+)))
- GLT1 (glutamate synthase (NADH))
- IFG3 (Ifg3p)
